Humeroradial synostosis (HP:0003041)
Homo sapiens, Enrichr library Human Phenotype Ontology

Set type: genes associated with a phenotype
Resource: http://www.human-phenotype-ontology.org/

Genes (9):
- GDF5 (growth differentiation factor 5)
- FGF9 (fibroblast growth factor 9)
- WNT7A (Wnt family member 7A)
- POR (cytochrome p450 oxidoreductase)
- PTDSS1 (phosphatidylserine synthase 1)
- CYP26B1 (cytochrome P450 family 26 subfamily B member 1)
- FGFR1 (fibroblast growth factor receptor 1)
- NOG (noggin)
- FGFR2 (fibroblast growth factor receptor 2)
